Organism: Rattus norvegicus
Source: Rat Genome Database disease ontology annotations
Evidence codes: IEP expression pattern; ISO sequence orthology

Genes annotated directly (13):
- Bmp2 (bone morphogenetic protein 2): IEP PMID:16651391
- Bmp3 (bone morphogenetic protein 3): IEP PMID:16651391
- Bmp4 (bone morphogenetic protein 4): IEP PMID:16651391
- Bmp6 (bone morphogenetic protein 6): IEP PMID:23097200
- Bmp7 (bone morphogenetic protein 7): IEP PMID:16651391
- Casp1 (caspase 1): IEP PMID:19853379
- Il18 (interleukin 18): IEP PMID:19853379
- Pdgfb (platelet derived growth factor subunit B): treatment, ISO PMID:17676626
- Pgf (placental growth factor): ISO PMID:16614757
- Pth (parathyroid hormone): ISO PMID:23585311
- Tnfrsf11a (TNF receptor superfamily member 11A): IEP PMID:18592139
- Tnfrsf11b (TNF receptor superfamily member 11B): IEP PMID:18592139
- Tnfsf11 (TNF superfamily member 11): IEP PMID:18592139

Further genes annotated to more specific terms (2):
- Col2a1 (collagen type II alpha 1 chain)
- Fn1 (fibronectin 1)

Disease: Tibial Fractures
Fractures of the TIBIA.
Identifier: DOID:9001547
Synonyms: Segond Fracture; Tibial Fracture; Tillaux Fracture; Toddler's Fracture; Toddler Fracture; Toddlers Fracture
Parent terms: is a Bone Fractures; is a Leg Injuries
Child terms with annotated genes: spondylometaphyseal dysplasia corner fracture type (2)
